regulation of type B pancreatic cell development
Rattus norvegicus, Gene Ontology annotations

Any process that modulates the frequency, rate or extent of pancreatic B cell development.

Identifier: GO:2000074
Synonyms: regulation of pancreatic B cell development; regulation of pancreatic beta cell development
Parent terms: is a regulation of cell development
Regulates: regulates type B pancreatic cell development
Child terms with annotated genes: negative regulation of type B pancreatic cell development (1); positive regulation of type B pancreatic cell development (2)
Aspect: biological process
Evidence codes: ISO sequence orthology; ISS sequence or structural similarity

Genes annotated directly (3):
- Clock (clock circadian regulator): involved in, ISS; ISO
- Rheb (Ras homolog, mTORC1 binding): involved in, ISO
- Bmal1 (basic helix-loop-helix ARNT like 1): involved in, ISS; ISO

Further genes annotated to more specific terms (3):
Cftr, Rfx3, Bad
